Organism: Homo sapiens
Source: ChEA3, Enrichr query co-occurrence library
Content: the 300 genes that most often appear with the factor in gene lists submitted for enrichment analysis

Co-occurring genes (298):
NCOA3 BHLHE40 EGR1 JUN HOOK2 JUNB FOS PXDN DDIT4 COLEC11 SLC38A2 DUSP12 FOSL2 PDPK1 BCL6 ATF3 TRAF3 NR3C1 CELSR1 DDR2 PIK3R1 EFNA2 POLR1G ZFP36L1 TXNIP
ZEB2 ARID5B ERBIN LRIG1 JMJD1C BTG1 NFKBIA CTDSP2 KLF6 AHNAK MCL1 HNRNPU NFIL3 FEM1C CDKN1A DUSP6 ZNF292 KLHL24 ATRX SMAD7 CD44 BTG2 HIF1A KLF10 SKIL
ARRDC3 TIPARP SP3 SGK1 ANKRD12 KLF3 NRIP1 AURKB ZFP36L2 RGS2 HOOK1 TNFAIP3 BCLAF1 ATP2B1 BAZ1A MBNL1 CCND1 NIPBL SMIM29 PIGU HIVEP2 ARID4B IVNS1ABP ID2 GATD3
HHAT TRPS1 BBX NR4A2 ID3 LUC7L3 BAZ2B NAMPT MYC BRWD1 ZMYM2 WSB1 PNRC1 RAB8B ARHGAP5 LCOR HECA KLF4 KDM7A SLC4A7 SRCAP TFRC NR4A1 PFKFB3 ARID2
VEGFA GADD45B MAP4K5 ITM2C IER5 ARID4A DUSP5 NDRG1 TBL1XR1 WNK1 NFKB1 SMC4 IRS2 CITED2 SCAF11 BRIP1 CFLAR IL6ST RANBP2 LRRFIP1 SERPINB8 NFIB HSPH1 PHLDA1 SMARCA5
PRP4K CXCR4 STAT1 TSC22D3 TCF7L2 ID1 NFAT5 IRF2BP2 STAG2 SLC2A1 STK17B VIM NFE2L2 NR4A3 DLEC1 FN1 ZFP36 RHOB KTN1 ETS1 RICTOR TGIF1 MXI1 PDE4B PHIP
PPP1R12A THBS1 ELF2 NFIA DUSP10 LPP CHD1 GLS2 SLC25A36 AZIN1 ENC1 FKBP5 BCL2 SLC2A3 NR2F2 RBM39 MCM2 ABCA1 DMTF1 MBD1 SYNCRIP AKAP13 SENP6 GNPDA1 NR1D2
MAFF ZMYND8 PRKCSH PNISR IER3 MRTFA CHD9 SOX4 CHD6 CPEB2 EIF5 ZNF148 TRIB1 NFKBIZ PMEPA1 FAM107B FOSB PKN1 HBP1 ELL2 JAK2 P4HA1 PRNP MALAT1 MLF2
NEDD9 ADD3 JAG1 VPS13C HSP90AA1 DNAJB4 PCF11 EGR2 PTPN12 KMT2E TOB1 ROCK1 CREBRF NRP1 RUNX1 JUND CREB1 FNDC3B JAK1 CCNG2 BNIP3L XPO1 ATXN1 NAP1L1 SYNE2
MAP3K8 INSIG1 VCAN DNAJA1 ERRFI1 PDE4DIP FOXO3 LDLR CRIM1 BIRC3 EEA1 PGAP3 DUSP4 HERPUD1 SMCHD1 POLR1B SLC20A1 NLRP6 OGT CEBPD ADAMTS1 SFPQ TPM1 REL NUFIP2
ATAD2 ANXA1 KLF9 RORA CBFB SMAD3 DPYSL2 BPTF TOP2B LONP1 CEP350 MGAM TET2 PRDM1 KITLG HIVEP1 PJA2 PTP4A3 ITGAV B3GNT2 BMPR2 TOP1 LMNA CHD7 KDM3A
DDX5 ZEB1 MEF2C ARHGAP12 FOXO1 SOCS2 ACTN1 RHOQ TRIM8 IRS1 TSC22D2 CPEB4 ACSL3 IRF1 LYST ETS2 PDCD4 ZFHX3 OSBPL8 HMGCS1 RBPJ IER2 UTRN

Transcription factor: ZBTB1 (zinc finger and BTB domain containing 1)
